Set: FTH1-related iron overload ORPHA:247790
Species: Homo sapiens
Database: Enrichr library Orphanet Augmented 2021
Set type: genes associated with a disease
Resource: http://www.orphadata.org/

Genes (101):
ABCC3, ABHD4, ATP6AP1, ATP6V0C, ATP6V0E1, ATP6V1F, B4GALT1, BCL3, BRI3, CAPZB, CARD19, CD63, CD68, CDA, CEBPB, CEBPD, CHMP2A, CIB1, CST3, CSTB, CTDNEP1, CTSA, CTSB, CTSD, CXCL1,
CXCL16, CXCL3, CXCL8, CYB5R3, DAP, EIF1, FTH1, FTH1P10, FTH1P11, FTH1P12, FTH1P15, FTH1P16, FTH1P2, FTH1P20, FTH1P21, FTH1P23, FTH1P3, FTH1P5, FTH1P7, FTH1P8, FTL, FTLP3, G6PD, GABARAP, GPR108,
GRN, HEBP1, HMOX1, HPCAL1, IER3, IFITM3, IKBKG, LAMTOR1, LGALS3, LRP10, MAP1LC3B, MAP2K3, MIEN1, MT2A, NAPA, NINJ1, NPC2, OSGIN1, PCBP1, PNKD, PNPLA2, PPDPF, PSAP, RAB11B, RAB32,
RAB5IF, RAB7A, RAC1, RELA, RHOG, RNASEK, RRAS, S100A11, S100A6, SDCBP, SECTM1, SH3BGRL3, SQSTM1, STX4, TALDO1, TAX1BP3, TBC1D2, TFE3, TICAM1, TIMP1, TMEM219, TPP1, TRAPPC1, WBP2, ZMYND15,
ZYX
